# ASB3

Organism: Homo sapiens
Source: miEAA, NPInter mature

microRNAs (18):
- hsa-miR-3123
- hsa-miR-1244
- hsa-miR-30a-3p
- hsa-miR-196a-3p
- hsa-miR-615-3p
- hsa-miR-205-3p
- hsa-miR-4251
- hsa-miR-30e-3p
- hsa-miR-1303
- hsa-miR-196b-3p
- hsa-miR-199a-3p
- hsa-miR-562
- hsa-miR-3129-5p
- hsa-miR-520a-3p
- hsa-miR-199b-3p
- hsa-miR-3152-3p
- hsa-miR-335-3p
- hsa-miR-30d-3p
